Organism: Homo sapiens
Source: miEAA, NPInter mature

microRNAs (1):
- hsa-miR-130a-3p

microRNA set: hsa circ 0051172
